Organism: Aspergillus nidulans FGSC A4
Source: Gene Ontology annotations
Aspect: biological process
Evidence codes: IBA biological aspect of ancestor; IEA electronic annotation

Genes annotated directly (4):
- ANIA_04555 (DNA topoisomerase 3): involved in, IEA
- ANIA_03644 (E2 ubiquitin-conjugating protein MMS2): involved in, IBA; IEA
- ANIA_08702 (E2 ubiquitin-conjugating protein UBC13): involved in, IBA
- uvsH: involved in, IBA; IEA

Further genes annotated to more specific terms (11):
ANIA_00809 ANIA_03373 ANIA_03909 ANIA_04678 ANIA_04789 ANIA_05620 ANIA_06298 ANIA_07439 ANIA_10076 ANIA_10470 rad5

GO term: DNA damage tolerance
A process that promotes the bypass of single-stranded DNA lesions encountered by DNA polymerases during DNA replication, thereby preventing replication fork stalling and allowing completion of DNA replication without removing the damage.
Identifier: GO:0006301
Synonyms: postreplication DNA repair; postreplication repair
Parent terms: is a DNA metabolic process; is a DNA damage response; part of DNA replication
Child terms with annotated genes: translesion synthesis (11); error-free postreplication DNA repair (1)
